CDD 0097
Homo sapiens, Probes & Drugs

Targets (5):
- CHRM4 (cholinergic receptor muscarinic 4): biochemical pActivity 5.48
- CHRM3 (cholinergic receptor muscarinic 3): biochemical pActivity 5.48
- CHRM2 (cholinergic receptor muscarinic 2): biochemical pActivity 5.48
- CHRM5 (cholinergic receptor muscarinic 5): biochemical pActivity 5.48
- CHRM1 (cholinergic receptor muscarinic 1): biochemical pActivity 5.48
